Organism: Homo sapiens
Source: Harmonizome dataset GO Biological Process Annotations 2015
Set type: biological process

Genes (7):
- PCSK2 (proprotein convertase subtilisin/kexin type 2)
- ERN1 (endoplasmic reticulum to nucleus signaling 1)
- ERO1B (endoplasmic reticulum oxidoreductase 1 beta)
- TCF7L2 (transcription factor 7 like 2)
- IDE (insulin degrading enzyme)
- CPE (carboxypeptidase E)
- PAX6 (paired box 6)

Gene list: insulin metabolic process
The chemical reactions and pathways involving insulin. (Gene Ontology, GO_1901142)
Link: http://amigo.geneontology.org/amigo/term/GO:1901142
